Organism: Candida tropicalis MYA-3404
Source: Gene Ontology annotations
Aspect: molecular function
Evidence codes: IEA electronic annotation

Genes annotated directly: enables, IEA (11):
CTRG_02847, POL2, REV3, HYS2, POL3, DPB2, CTRG_03903, CTRG_04155, POL5, POL1, POL32

GO term: DNA-directed DNA polymerase activity
Catalysis of the reaction: deoxynucleoside triphosphate + DNA(n) = diphosphate + DNA(n+1); DNA-template-directed extension of the 3'-end of a DNA strand by one nucleotide at a time.
Identifier: GO:0003887
Parent terms: is a DNA polymerase activity
